Organism: Mus musculus
Source: CellMarker 2.0
Tissue: Liver
Condition: Hepatocellular Cancer

Marker genes (2):
- Afp (alpha fetoprotein): experiment (PMID 34588223)
- Hnf4a (hepatic nuclear factor 4, alpha): experiment (PMID 34588223)

Cell type: Cancer cell, Liver, Hepatocellular Cancer
Cell Ontology: CL:0001064
Papers: Lineage tracing and single-cell analysis reveal proliferative Prom1+ tumour-propagating cells and their dynamic cellular transition during liver cancer progression. Gut 2021 (PMID 34588223)
